# Tea intake 1488 raw

Organism: Homo sapiens
Source: Enrichr library UK Biobank GWAS v1
Set type: genes mapped to variants associated with a trait
Resource: https://www.ukbiobank.ac.uk/tag/gwas/

Genes (33):
- POR (cytochrome p450 oxidoreductase)
- GPR101 (G protein-coupled receptor 101)
- RABGAP1L (RAB GTPase activating protein 1 like)
- OLIG2 (oligodendrocyte transcription factor 2)
- CCDC33 (coiled-coil domain containing 33)
- TAS2R42 (taste 2 receptor member 42)
- PKHD1 (PKHD1 ciliary IPT domain containing fibrocystin/polyductin)
- STRA6 (signaling receptor and transporter of retinol STRA6)
- CYP1A1 (cytochrome P450 family 1 subfamily A member 1)
- GOLGA6D (golgin A6 family member D)
- CTSS (cathepsin S)
- ABCG2 (ATP binding cassette subfamily G member 2 (JR blood group))
- POU6F2 (POU class 6 homeobox 2)
- LIN28A (lin-28 RNA binding posttranscriptional regulator A)
- PCMTD2 (protein-L-isoaspartate (D-aspartate) O-methyltransferase domain containing 2)
- SLC35D3 (solute carrier family 35 member D3)
- ADORA2A (adenosine A2a receptor)
- C22orf46P (chromosome 22 open reading frame 46, pseudogene)
- SLITRK5 (SLIT and NTRK like family member 5)
- BMAL1 (basic helix-loop-helix ARNT like 1)
- ARHGEF6 (Rac/Cdc42 guanine nucleotide exchange factor 6)
- RORA (RAR related orphan receptor A)
- SLIT2 (slit guidance ligand 2)
- PNPLA5 (patatin like domain 5, triacylglycerol lipase)
- NMUR2 (neuromedin U receptor 2)
- SUGP1 (SURP and G-patch domain containing 1)
- LMO3 (LIM domain only 3)
- SOX6 (SRY-box transcription factor 6)
- DOCK11 (dedicator of cytokinesis 11)
- EP300 (EP300 lysine acetyltransferase)
- SNUPN (snurportin 1)
- ATP2C1 (ATPase secretory pathway Ca2+ transporting 1)
- AHR (aryl hydrocarbon receptor)
